GO term: oxidoreductase activity, acting on the CH-CH group of donors
Species: Candidozyma auris
Database: Gene Ontology annotations
Description: Catalysis of an oxidation-reduction (redox) reaction in which a CH-CH group acts as a hydrogen or electron donor and reduces a hydrogen or electron acceptor.
Identifier: GO:0016627
Parent terms: is a oxidoreductase activity
Child terms with annotated genes: succinate dehydrogenase activity (3); dihydroorotate dehydrogenase activity (1); oxidoreductase activity, acting on the CH-CH group of donors, NAD or NADP as acceptor (19); oxidoreductase activity, acting on the CH-CH group of donors, oxygen as acceptor (8); steroid dehydrogenase activity, acting on the CH-CH group of donors (1); oxidoreductase activity, acting on the CH-CH group of donors, with a flavin as acceptor (4); protoporphyrinogen oxidase activity (1)
Aspect: molecular function
Evidence codes: IEA electronic annotation

Genes annotated directly: enables, IEA (18):
- CJI97_001977
- B9J08_001741
- B9J08_002971
- B9J08_003628
- CJI97_004796
- B9J08_000150
- CJI97_002524
- B9J08_000507
- B9J08_001740
- B9J08_002433
- B9J08_004656
- CJI97_002401
- CJI97_003701
- CJI97_002402
- CJI97_003042
- B9J08_002742
- CJI97_000508
- CJI97_000155

Further genes annotated to more specific terms (24):
- CJI97_001309
- CJI97_002606
- CJI97_002796
- CJI97_000487
- B9J08_001296
- CJI97_005716
- CJI97_001445
- B9J08_002245
- CJI97_000892
- CJI97_003626
- CJI97_001301
- CJI97_001033
- ERG4 (delta(24(24(1)))-sterol reductase)
- CJI97_004689
- CJI97_002544
- CJI97_002076
- B9J08_000949
- B9J08_003026
- CJI97_004951
- CJI97_001216
- CJI97_003716
- CJI97_000326
- CJI97_002835
- B9J08_005278
